Disease: Distal Renal Tubular Acidosis
Species: Homo sapiens
Database: DisGeNET, all sources
UMLS: C1704380
Class: Disease or Syndrome

Score 0.3 or more (5):
SLC4A1 ATP6V0A4 ATP6V1B1 WDR72 SLC4A4

Score 0.1 to 0.3 (3):
- CA2 (carbonic anhydrase 2)
- GATA3 (GATA binding protein 3)
- OSGEP (O-sialoglycoprotein endopeptidase)

Score below 0.1, mostly text-mined (15):
EPHA3, ALB, AMH, ATP6AP1, CANX, FOXI1, GYPA, GYPB, GYPE, SLC26A4, RBFOX2, VAX2, SLC26A7, MRGPRF, NCOA7
